# KLHL7-related Bohring-Opitz-like syndrome

Organism: Homo sapiens
Source: GenCC gene-disease validity submissions

Genes (1):
- KLHL7 (kelch like family member 7): supportive (autosomal recessive, Orphanet) PMID:29074562

Identifier: MONDO:0035823
